adenylyltransferase activity
Mus musculus, Gene Ontology annotations

Catalysis of the transfer of an adenylyl group to an acceptor.

Identifier: GO:0070566
Parent terms: is a nucleotidyltransferase activity
Child terms with annotated genes: nicotinamide-nucleotide adenylyltransferase activity (3); 2'-5'-oligoadenylate synthetase activity (9); ATP:ADP adenylyltransferase activity (1); FMN adenylyltransferase activity (1); nicotinate-nucleotide adenylyltransferase activity (3); pantetheine-phosphate adenylyltransferase activity (1); sulfate adenylyltransferase activity (2); adenylylsulfate-ammonia adenylyltransferase activity (1); molybdopterin adenylyltransferase activity (1); molybdopterin-synthase adenylyltransferase activity (1); AMPylase activity (2); ATP:ATP adenylyltransferase activity (1); poly(A) RNA polymerase activity (12)
Aspect: molecular function
Evidence codes: IEA electronic annotation; ISO sequence orthology

Genes annotated directly (2):
- Mocs3 (molybdenum cofactor synthesis 3): enables, IEA; ISO
- Tent4a (terminal nucleotidyltransferase 4A): enables, IEA

Further genes annotated to more specific terms (33):
- Coasy (Coenzyme A synthase)
- Fhit (fragile histidine triad gene)
- Ficd (FIC domain containing)
- Flad1 (flavin adenine dinucleotide synthetase 1)
- Gars1 (glycyl-tRNA synthetase 1)
- Gphn (gephyrin)
- Kars1 (lysyl-tRNA synthetase 1)
- Mtpap (mitochondrial poly(A) polymerase)
- Nmnat1 (nicotinamide nucleotide adenylyltransferase 1)
- Nmnat2 (nicotinamide nucleotide adenylyltransferase 2)
- Nmnat3 (nicotinamide nucleotide adenylyltransferase 3)
- Oas1a (2'-5' oligoadenylate synthetase 1A)
- Oas1c (2'-5' oligoadenylate synthetase 1C)
- Oas1d (2'-5' oligoadenylate synthetase 1D)
- Oas1e (2'-5' oligoadenylate synthetase 1E)
- Oas1f (2'-5' oligoadenylate synthetase 1F)
- Oas1h (2'-5' oligoadenylate synthetase 1H)
- Oas2 (2'-5' oligoadenylate synthetase 2)
- Oas3 (2'-5' oligoadenylate synthetase 3)
- Oasl2 (2'-5' oligoadenylate synthetase-like 2)
- Papola (poly (A) polymerase alpha)
- Papolb (poly (A) polymerase beta (testis specific))
- Papolg (poly(A) polymerase gamma)
- Papss1 (3'-phosphoadenosine 5'-phosphosulfate synthase 1)
- Papss2 (3'-phosphoadenosine 5'-phosphosulfate synthase 2)
- Selenoo (selenoprotein O)
- Tent2 (terminal nucleotidyltransferase 2)
- Tent4b (terminal nucleotidyltransferase 4B)
- Tent5a (terminal nucleotidyltransferase 5A)
- Tent5b (terminal nucleotidyltransferase 5B)
- Tent5c (terminal nucleotidyltransferase 5C)
- Tent5d (terminal nucleotidyltransferase 5D)
- Tut1 (terminal uridylyl transferase 1, U6 snRNA-specific)
